# Plasma cell, Palatine tonsil, Lymphoma

Organism: Homo sapiens
Source: CellMarker 2.0
Tissue: Palatine tonsil
Condition: Lymphoma

Marker genes (5):
- IRF4 (interferon regulatory factor 4): experiment (PMID 32603407)
- XBP1 (X-box binding protein 1): experiment (PMID 32603407)
- PRDM1 (PR/SET domain 1): experiment (PMID 32603407)
- TNFRSF17 (TNF receptor superfamily member 17): experiment (PMID 32603407)
- MZB1 (marginal zone B and B1 cell specific protein): experiment (PMID 32603407)

Cell Ontology: CL:0000786
Papers: Single-cell analysis of germinal-center B cells informs on lymphoma cell of origin and outcome. The Journal of experimental medicine 2020 (PMID 32603407)
